Organism: Rattus norvegicus
Source: Alliance of Genome Resources disease annotations
Evidence codes: IEA electronic annotation

Associated genes (4):
- Sptb (spectrin, beta, erythrocytic): implicated via orthology, IEA based on β-Spec (Dme)
- Sptbn1 (spectrin, beta, non-erythrocytic 1): implicated via orthology, IEA based on β-Spec (Dme)
- Sptbn2 (spectrin, beta, non-erythrocytic 2): implicated via orthology, IEA based on SPTBN2 (Hsa), Sptbn2 (Mmu), β-Spec (Dme)
- Sptbn4 (spectrin, beta, non-erythrocytic 4): implicated via orthology, IEA based on β-Spec (Dme)

Disease: spinocerebellar ataxia 5
An autosomal dominant cerebellar ataxia that is characterized by the early-onset of cerebellar signs and eye movement abnormalities with a very slow disease progression, and has material basis in mutation in the SPTBN2 gene.
Identifier: DOID:0050882
Synonyms: SCA5; spinocerebellar ataxia type 5
Parent terms: is a autosomal dominant cerebellar ataxia
